GO term: synapse maturation
Species: Drosophila melanogaster
Database: Gene Ontology annotations
Description: The process that organizes a synapse so that it attains its fully functional state. Synaptic maturation plays a critical role in the establishment of effective synaptic connections in early development.
Identifier: GO:0060074
Synonyms: synaptic maturation
Parent terms: is a developmental maturation; is a synapse organization; part of nervous system development
Aspect: biological process
Evidence codes: IDA direct assay; IEP expression pattern; IMP mutant phenotype

Genes annotated directly (8):
- ben (bendless): involved in, IMP PMID:18716220
- brp (bruchpilot): acts upstream of, IEP PMID:36029115
- GluRIIA (Glutamate receptor IIA): involved in, IMP PMID:17079654
- Nlg2 (Neuroligin 2): involved in, IMP PMID:21228178
- Pi3K92E (Phosphatidylinositol 3-kinase 92E): involved in, IDA PMID:17021175
- Sac1 (Sac1 phosphatase): involved in, IMP PMID:23492670
- Vap33 (VAMP-associated protein 33kDa): involved in, IMP PMID:23492670
- witty (without maturity): acts upstream of, IEP PMID:36029115
